Organism: Homo sapiens
Source: DSigDB
Evidence: PubChem bioassay activity

Targets (5):
- CYP2D6 (cytochrome P450 family 2 subfamily D member 6 (gene/pseudogene)): Potency 1.9953 uM
- CYP2C9 (cytochrome P450 family 2 subfamily C member 9): Potency 7.9433 uM
- CYP1A2 (cytochrome P450 family 1 subfamily A member 2)
- CYP2C19 (cytochrome P450 family 2 subfamily C member 19): Potency 3.9811 uM
- CYP3A4 (cytochrome P450 family 3 subfamily A member 4): Potency 31.6228 uM

Compound: Psoralen
